# RP11-513I15.6

Organism: Homo sapiens
Source: miEAA, NPInter mature

microRNAs (11):
- hsa-miR-129-5p
- hsa-miR-211-3p
- hsa-miR-6866-3p
- hsa-miR-362-5p
- hsa-miR-214-5p
- hsa-miR-377-3p
- hsa-miR-204-3p
- hsa-miR-670-5p
- hsa-miR-106a-3p
- hsa-miR-491-3p
- hsa-miR-329-3p
